# mislocalized, misoriented septum

Organism: Schizosaccharomyces pombe
Source: PomBase single-locus phenotype annotations

A physical cellular phenotype observed in the vegetative growth phase of the life cycle in which a cell has a septum that is in an abnormal location and is not perpendicular to the long axis of the cell. The normal location is at the midpoint of the long axis of the cell.

Genes whose perturbation gives this phenotype (9):
- myo1 (myosin I myo1): myo1delta (deletion, microscopy) PMID:31217286
- tts1 (tetra-spanning protein 1): tts1delta (deletion, microscopy) PMID:20434336
- mid1 (anillin-related medial ring protein Mid1): mid1-delta453-920 (partial_amino_acid_deletion, Not assayed or wild type, microscopy) PMID:22918954; mid1-delta579-798 (partial_amino_acid_deletion, Not assayed or wild type, microscopy) PMID:22918954; mid1-delta309-920 (partial_amino_acid_deletion, Not assayed or wild type, microscopy) PMID:22918954; 10 more
- cdc12 (cytokinetic formin Cdc12): cdc12(FH1FH2-2) (partial_amino_acid_deletion, Overexpression, cell growth assay) PMID:12796476
- erg25 (C-4 methylsterol oxidase): erg25+ (wild_type, Overexpression, microscopy) PMID:31217286
- yop1 (ER membrane protein DP1/Yop1): yop1delta (deletion, microscopy) PMID:20434336
- plo1 (Polo kinase Plo1): plo1-ts2 (amino_acid_mutation, Not assayed or wild type, microscopy) PMID:40161431; plo1-1 (amino_acid_mutation, Not assayed or wild type, microscopy) PMID:9852154
- rtn1 (reticulon Rtn1): rtn1delta (deletion, microscopy) PMID:20434336
- pxl1 (paxillin-like protein Pxl1): pxl1delta (deletion, microscopy) PMID:26132084

Further genes annotated to more specific terms (1):
pom1

Identifier: FYPO:0003210
Synonyms: abnormal septum location and orientation; abnormal septum position and orientation; asymmetric, misoriented septum; asymmetrically located, misoriented septum; mislocalised, misoriented septum; mislocalized, misoriented septum during vegetative growth
Parent terms: is a mislocalized septum during vegetative growth; is a misoriented septum during vegetative growth
Child terms with annotated genes: septum mislocalized to cell tip (2)
